Organism: Homo sapiens
Source: Enrichr library GWAS Catalog 2025
Set type: genes mapped to variants associated with a trait
Resource: https://www.ebi.ac.uk/gwas

Genes (40):
- ZNF737 (zinc finger protein 737)
- APOE (apolipoprotein E)
- ZNF626 (zinc finger protein 626)
- G2E3 (G2/M-phase specific E3 ubiquitin protein ligase)
- TRPS1 (transcriptional repressor GATA binding 1)
- COX7B2 (cytochrome c oxidase subunit 7B2)
- PRDM16 (PR/SET domain 16)
- DNAH11 (dynein axonemal heavy chain 11)
- ZCWPW2 (zinc finger CW-type and PWWP domain containing 2)
- PDGFC (platelet derived growth factor C)
- VIT (vitrin)
- UBE3D (ubiquitin protein ligase E3D)
- AZI2 (5-azacytidine induced 2)
- TOMM40 (translocase of outer mitochondrial membrane 40)
- CSTF1 (cleavage stimulation factor subunit 1)
- ACTRT2 (actin related protein T2)
- CASS4 (Cas scaffold protein family member 4)
- GABRA4 (gamma-aminobutyric acid type A receptor subunit alpha4)
- TCF7L2 (transcription factor 7 like 2)
- SCFD1 (sec1 family domain containing 1)
- METTL22 (methyltransferase 22, Kin17 lysine)
- TTLL2 (tubulin tyrosine ligase like 2)
- CSMD3 (CUB and Sushi multiple domains 3)
- VTI1A (vesicle transport through interaction with t-SNAREs 1A)
- SPP2 (secreted phosphoprotein 2)
- ARL4C (ARF like GTPase 4C)
- SCAND3 (SCAN domain containing 3)
- LRRTM4 (leucine rich repeat transmembrane neuronal 4)
- TEK (TEK receptor tyrosine kinase)
- GLRB (glycine receptor beta)
- METTL26 (methyltransferase like 26)
- TMEM114 (transmembrane protein 114)
- GRAMD1A (GRAM domain containing 1A)
- GCFC2 (GC-rich sequence DNA-binding factor 2)
- SAXO2 (stabilizer of axonemal microtubules 2)
- SLCO6A1 (solute carrier organic anion transporter family member 6A1)
- DGKI (diacylglycerol kinase iota)
- STRN (striatin)
- GALNT17 (polypeptide N-acetylgalactosaminyltransferase 17)
- AUTS2 (activator of transcription and developmental regulator AUTS2)

Set: COGNITIVE DECLINE (AGE-RELATED)
